Disease: Carcinoma ex pleomorphic adenoma
Species: Homo sapiens
Database: DisGeNET, all sources
UMLS: C0344460
Class: Neoplastic Process

Score 0.1 to 0.3 (1):
ERBB2

Score below 0.1, mostly text-mined (29):
PLAG1, HMGA2, TP53, EGFR, CDKN2A, MDM2, STAT3, H3P10, AR, BRAF, CDH1, CTNNB1, EGF, FASN, FGF2, FGF13, HTC2, IL6, MMP2, SMN1, SMN2, SRC, TGFA, VIM, NCOA1,
TNFRSF11A, NCOR1, CRTC1, MAML2
